mitotic nuclear division (GO:0140014)
Rattus norvegicus, miEAA, GO Annotations indirect mature

microRNAs (2):
rno-miR-320-3p, rno-miR-378a-3p
